# platelet-type bleeding disorder 3

Organism: Homo sapiens
Source: Rat Genome Database disease ontology annotations
Evidence codes: EXP inferred from experiment; IAGP association of genotype and phenotype

A blood platelet disease characterized by enhanced binding of von Willebrand factor by the platelet glycoprotein Ib receptor complex that has material basis in mutation in the GP1BA gene on chromosome 17p13.2.

Genes annotated directly (1):
- GP1BA (glycoprotein Ib platelet subunit alpha): EXP from CTD; IAGP from ClinVar; IAGP from OMIM; 9 more

Identifier: DOID:0111056
Synonyms: BDPLT3; pseudo-Von Willebrand disease; PT-VWD; Von Willebrand disease, platelet type; VWDP
Parent terms: is a autosomal dominant disease; is a von Willebrand's disease; is a Inherited Blood Coagulation Disease
